Organism: Homo sapiens
Source: Enrichr library CellMarker Augmented 2021
Set type: marker genes of a cell type
Resource: http://biocc.hrbmu.edu.cn/CellMarker/

Genes (96):
- ACTC1 (actin alpha cardiac muscle 1)
- ACTN2 (actinin alpha 2)
- ADAM18 (ADAM metallopeptidase domain 18)
- ADAMTS18 (ADAM metallopeptidase with thrombospondin type 1 motif 18)
- ADAMTS19 (ADAM metallopeptidase with thrombospondin type 1 motif 19)
- AKAP4 (A-kinase anchoring protein 4)
- ARHGAP28 (Rho GTPase activating protein 28)
- ASXL3 (ASXL transcriptional regulator 3)
- BMPER (BMP binding endothelial regulator)
- C1orf105 (chromosome 1 open reading frame 105)
- CADPS (calcium dependent secretion activator)
- CCDC141 (coiled-coil domain containing 141)
- CCKBR (cholecystokinin B receptor)
- CDH8 (cadherin 8)
- CER1 (cerberus 1, DAN family BMP antagonist)
- CFC1 (cryptic, EGF-CFC family member 1)
- CLSTN2 (calsyntenin 2)
- CNTN6 (contactin 6)
- CNTNAP5 (contactin associated protein family member 5)
- COL11A1 (collagen type XI alpha 1 chain)
- COL6A6 (collagen type VI alpha 6 chain)
- CTNNA3 (catenin alpha 3)
- DLGAP1 (DLG associated protein 1)
- DMD (dystrophin)
- ERBB4 (erb-b2 receptor tyrosine kinase 4)
- ERC2 (ELKS/RAB6-interacting/CAST family member 2)
- FAT3 (FAT atypical cadherin 3)
- FGF10 (fibroblast growth factor 10)
- FILIP1 (filamin A interacting protein 1)
- FLRT2 (fibronectin leucine rich transmembrane protein 2)
- FREM1 (FRAS1 related extracellular matrix 1)
- FSHR (follicle stimulating hormone receptor)
- GABRB2 (gamma-aminobutyric acid type A receptor subunit beta2)
- GPX5 (glutathione peroxidase 5)
- GRIA3 (glutamate ionotropic receptor AMPA type subunit 3)
- GRID2 (glutamate ionotropic receptor delta type subunit 2)
- GRIN2A (glutamate ionotropic receptor NMDA type subunit 2A)
- HAND1 (heart and neural crest derivatives expressed 1)
- HAPLN1 (hyaluronan and proteoglycan link protein 1)
- HIF3A (hypoxia inducible factor 3 subunit alpha)
- HTR1E (5-hydroxytryptamine receptor 1E)
- LAMA1 (laminin subunit alpha 1)
- LEFTY2 (left-right determination factor 2)
- LHCGR (luteinizing hormone/choriogonadotropin receptor)
- LIN28A (lin-28 RNA binding posttranscriptional regulator A)
- LIX1 (limb and CNS expressed 1)
- LRP2 (LDL receptor related protein 2)
- LRRC53 (leucine rich repeat containing 53)
- LRRTM1 (leucine rich repeat transmembrane neuronal 1)
- MAGEB3 (MAGE family member B3)
- MAGEL2 (MAGE family member L2)
- MAGI2 (membrane associated guanylate kinase, WW and PDZ domain containing 2)
- MROH2B (maestro heat like repeat family member 2B)
- MTUS2 (microtubule associated scaffold protein 2)
- MYH6 (myosin heavy chain 6)
- MYH7 (myosin heavy chain 7)
- MYL7 (myosin light chain 7)
- MYOCD (myocardin)
- NOX4 (NADPH oxidase 4)
- NPPB (natriuretic peptide B)
- NRXN1 (neurexin 1)
- OR1S2 (olfactory receptor family 1 subfamily S member 2)
- OR2M5 (olfactory receptor family 2 subfamily M member 5)
- PCDH15 (protocadherin related 15)
- PDZRN4 (PDZ domain containing ring finger 4)
- PLCXD3 (phosphatidylinositol specific phospholipase C X domain containing 3)
- PLSCR5 (phospholipid scramblase family member 5)
- PRDM5 (PR/SET domain 5)
- PSKH2 (protein serine kinase H2)
- PTPN5 (protein tyrosine phosphatase non-receptor type 5)
- RBFOX1 (RNA binding fox-1 homolog 1)
- RUNX1T1 (RUNX1 partner transcriptional co-repressor 1)
- RYR2 (ryanodine receptor 2)
- SCN10A (sodium voltage-gated channel alpha subunit 10)
- SHISA6 (shisa family member 6)
- SLC6A5 (solute carrier family 6 member 5)
- SMYD1 (SET and MYND domain containing 1)
- SPATA16 (spermatogenesis associated 16)
- SPATA31B1P (SPATA31 subfamily B member 1, pseudogene)
- SPATA31D3 (SPATA31 subfamily D member 3)
- SPATA31D4 (SPATA31 subfamily D member 4)
- SPATA31D5P (SPATA31 subfamily D member 5, pseudogene)
- SPHKAP (SPHK1 interactor, AKAP domain containing)
- STON1-GTF2A1L (STON1-GTF2A1L readthrough)
- SYT10 (synaptotagmin 10)
- TECRL (trans-2,3-enoyl-CoA reductase like)
- TNNT2 (troponin T2, cardiac type)
- TOPAZ1 (testis and ovary specific TOPAZ 1)
- TRDN (triadin)
- TRPM3 (transient receptor potential cation channel subfamily M member 3)
- UNC5D (unc-5 netrin receptor D)
- USP17L11 (ubiquitin specific peptidase 17 like family member 11)
- USP17L2 (ubiquitin specific peptidase 17 like family member 2)
- WNT8A (Wnt family member 8A)
- ZDHHC15 (zDHHC palmitoyltransferase 15)
- ZNF705G (zinc finger protein 705G)

Gene list: Luteinizing Granulosa cell:Ovarian Follicle
